piecemeal microautophagy of the nucleus
Schizosaccharomyces pombe, Gene Ontology annotations

Degradation of a cell nucleus by microautophagy.

Identifier: GO:0034727
Synonyms: PMN
Parent terms: is a microautophagy; is a nucleophagy
Aspect: biological process
Evidence codes: IBA biological aspect of ancestor

Genes annotated directly: involved in, IBA (16):
osh3, atg4, atg12, atg2402, atg13, atg5, atg2, atg11, atg17, atg15, osh6, atg7, atg24, atg1, osh2, atg9
